ZNF735 (zinc finger protein 735)
Homo sapiens, ChEA3 tissue library, fibroblast

Content: genes co-expressed with the factor in samples of this tissue

Co-expressed genes (300):
DUX4L31, RP11-118G23.4, RP11-1152B5.1, RPL17P35, CTC-312O10.2, AC104651.3, RP11-35D5.4, RP1-60G11.1, MTND5P33, RP13-644M16.3, OR5AM1P, ADAD1, CRISP2, CXCL1P1, AC022153.1, AP000889.2, RP3-406C18.2, RP11-119J18.1, COX6B1P5, RP11-400G3.3, CSNK1G2P1, HMX3, SKP1P3, RP11-12N13.1, AADACL2,
CTB-49A3.1, AP000445.1, PHB1P21, AC007386.3, GAGE13, DRD5, ZNF679, AC093716.1, FLT3, FCRL4, RPS12P28, DSCAML1, SPRR2G, CMB9-14B22.1, SPA17P1, HMGB1P38, COL6A4P1, RP11-84O12.3, SLC9C2, RP11-69I13.1, GRAP2, TAS2R50, ZNF300P1, PLSCR2, RP11-480N24.4,
RP11-190A12.7, PPP1R12BP2, PSMA2P2, FMO3, DUX4L33, RPL9P16, RP11-77I22.4, RP11-451F14.1, RP11-444B24.2, RP1-232L24.2, RPS21P1, H2BC16P, HMGB3P8, AC005488.11, RP11-165N19.2, RP11-18M17.1, CTD-2375G15.1, RP11-347C18.4, RP11-680E19.2, RP11-57A24.2, POTEM, RP11-356O24.1, KERA, RP11-73B8.2, VN1R88P,
RP11-307F22.2, EIF4BP1, ZNF733P, GIMAP8, CTA-313A17.2, TRIM60P18, SNX18P5, DHRS2, PTP4A1P3, ZFP30, FRG2EP, RP11-144H23.2, ZNF492, OR7E19P, ZNF699, SERPIND1, H2BC27P, SLC9A3P2, TVP23BP1, RAD51AP2, ZNF479, SLC35E1P1, SERPINA5, RP11-449H3.1, OR7H1P,
CBY3, KNOP1P2, CLCA3P, AACSP1, SNRPCP1, THADA, TPTE, CFAP144, CNN3P1, AC004004.2, PPP1R21, VSIG8, NKX2-1, SFTA3, BNIP3P30, MAGEC3, OR2L13, GOLGA8VP, AL590762.6, ZNF723, AGAP14P, ZNF714, CCDC184, MSH6, ZNF728,
ZNF416, MEIOB, RP11-30L15.4, FTCD, IL3, CTD-2302E22.1, RP11-468H14.1, RP11-325L12.5, RPL7P12, ZNF184, TEX19, RP11-1042B17.4, ESCO2, CCT6P2, RPL7L1P13, BNIP3P31, H2AC19, RRP1, RP11-359H18.2, ASLP1, FAM25G, BNIP3P35, GTF2IP9, SLC35F4, RP11-56P9.10,
LIFR, AC010492.5, UBTFL3, RP11-49I11.2, AC006077.4, RP11-33I11.3, IL36RN, RP11-10F11.3, MAPK9, RP1-172N19.3, CLPTM1L, CH17-53B9.2, RPS6KB1, RP4-603I14.3, MIMS1, CD19, ADARB1, MSH2, MAL, SKP2, ZNF607, RP11-169K17.2, AC006014.8, ZNF727, PCLO,
RP11-398A8.1, RPL23AP58, H2AC13, RP11-367J7.4, FOXN2, PDE4D, MARK2P11, OR2X1P, ZNF730, C1QL4, RP11-440D17.2, PDSS1P1, SFT2D3, H2BC18, RP11-14C10.2, ZNF676, RPS20P33, GOLGA6L6, RPL23AP76, RP11-345I18.4, ZNF345, RP11-390P2.2, RP11-565J7.1, RP11-341D18.2, ZNF701,
RP11-247C2.1, ACTRT3, CCDC144NL, PIP5K1P2, WDR74, H2AC11, PRKCE, LONRF2P1, LRRC9, H3C10, CLK3P2, ACBD6, FAM86HP, CARNMT1, SLCO2A1, MRGBP, ZNF542P, PSAT1P1, FAM86EP, RP11-114H24.4, RPSAP73, ZNF98, NKX2-8, RP11-106M3.2, RPL23AP74,
AC004980.10, H2BC11, CFAP47, RP11-796G6.1, H3C3, SPRY3, SYDE2, RPS3P6, XXBAC-B444P24.10, FDPSP4, CTD-2015B23.2, RP11-75A9.1, RP11-727F15.14, RP11-844P9.2, ZNF729, NECAB1, CTD-2140B24.4, RPS3P2, TMTC4, ZNF841, BLCAP, ZNF680P1, RP11-252I14.1, SLC26A5, AC002310.11,
H3C12, PABPC1P3, GGN, AC010980.2, ZNF849P, RP11-561N12.2, NDUFA5P4, MPP7, CTD-2230M5.1, ZNF696, OR7E159P, MTMR12, PLEKHJ1, HELZ2, TTC33, PDSS1P2, DTX4, AP000641.1, RP11-1149M3.2, RPS3AP24, YWHAEP7, CTD-2210A23.1, FAM50B, ZNF45, FLYWCH2,
GID8, DNAH11, RP11-139F4.2, MVK, RP11-320P11.1, H2BC8, IL2RB, ZNF285, ZNF99, MCFD2, DHRS9, ZNF257, TRIM60P14, H2BC17, H1-2, THAP12P8, SDC4, H3C15, H3C14, APOBR, C5orf22, PMP2, HMGB1P4, HMGN2P39, ZNF738
